GO term: heparan sulfate proteoglycan biosynthetic process
Species: Sus scrofa
Database: Gene Ontology annotations
Description: The chemical reactions and pathways resulting in the formation of heparan sulfate proteoglycans, which consist of a core protein linked to a heparan sulfate glycosaminoglycan. The heparan sulfate chain is composed of the repeating disaccharide unit beta-(1,4)-N-acetyl-D-glucosamine-alpha-(1,4)-hexuronic acid, the former being either sulfated or deacetylated on its amino group as well as sulfated on one of its hydroxyl groups, and the latter being e a mixture of sulfated and nonsulfated D-glucuronic and L-iduronic acids. Heparan sulfate chains are covalently linked to serine/threonine residues (O-linked) of the core protein via a tetrasaccharide linker sequence (xylose-galactose-galactose-glucuronate).
Identifier: GO:0015012
Synonyms: heparan sulfate proteoglycan anabolism; heparan sulfate proteoglycan biosynthesis; heparan sulfate proteoglycan formation; heparan sulfate proteoglycan synthesis; heparan sulphate proteoglycan biosynthesis; heparan sulphate proteoglycan biosynthetic process
Parent terms: is a proteoglycan biosynthetic process; is a heparan sulfate proteoglycan metabolic process; is a protein O-linked glycosylation via xylose
Aspect: biological process
Evidence codes: IBA biological aspect of ancestor; IEA electronic annotation

Genes annotated directly (4):
- HS6ST3 (heparan sulfate 6-O-sulfotransferase 3): involved in, IBA
- GLCE (glucuronic acid epimerase): involved in, IEA; IBA
- HS6ST1 (heparan sulfate 6-O-sulfotransferase 1): involved in, IBA
- HS2ST1 (heparan sulfate 2-O-sulfotransferase 1): involved in, IBA

Genes annotated directly: involved in, IEA (13):
HS3ST2, UGDH, HS3ST3B1, HS3ST6, EXT2, HS3ST5, B3GALT6, EXTL1, HS3ST1, HS3ST3A1, EXT1, EXTL3, HS3ST4

Genes annotated directly: involved in, IBA; IEA (5):
XYLT2 NDST4 NDST2 NDST3 XYLT1
